Gene list: Absent Sperm Head MP:0009234
Species: Mus musculus
Database: Enrichr library MGI Mammalian Phenotype Level 4 2024
Set type: genes associated with a phenotype
Resource: http://www.informatics.jax.org/

Genes (18):
- Adgrg2 (adhesion G protein-coupled receptor G2)
- Cd59a (CD59a antigen)
- Cdc14a (CDC14 cell division cycle 14A)
- Cfap157 (cilia and flagella associated protein 157)
- Gnrhr (gonadotropin releasing hormone receptor)
- Hadh (hydroxyacyl-Coenzyme A dehydrogenase)
- Neurl1a (neuralized E3 ubiquitin protein ligase 1A)
- Npc1 (NPC intracellular cholesterol transporter 1)
- Pmfbp1 (polyamine modulated factor 1 binding protein 1)
- Septin12 (septin 12)
- Spag17 (sperm associated antigen 17)
- Spag6 (sperm associated antigen 6)
- Spata6 (spermatogenesis associated 6)
- Spatc1l (spermatogenesis and centriole associated 1 like)
- Tent5c (terminal nucleotidyltransferase 5C)
- Ttll1 (tubulin tyrosine ligase-like 1)
- Ube2j1 (ubiquitin-conjugating enzyme E2J 1)
- Xpo4 (exportin 4)
